Structure: arc ant V
Species: Caenorhabditis elegans
Database: WormBase anatomy annotations
Description: Embryonic cell of pedigree ABalpapaapa, interface between pharynx and hypodermis, form anterior part of the buccal cavity.
Identifier: WBbt:0004573
Synonyms: ABalpapaapa
Parent terms: is a anterior arcade cell; is a embryonic cell

Genes expressed here (2):
- pha-4 (Defective pharyngeal development protein 4): WBPaper00057339
- efn-2 (Ephrin RBD domain-containing protein): WBPaper00044067

Genes expressed here: enriched, WBPaper00061340 (525):
aagr-4, aaim-1, abch-1, abcx-1, abhd-14, abu-13, abu-14, acdh-6, acl-11, acr-20, acs-20, acs-3, ador-1, adt-2, aff-1, atf-8, atn-1, B0218.5, B0302.5, B0353.1, B0403.5, bcl-11, best-20, blmp-1, brp-1,
bus-10, bus-18, bus-24, C01B10.11, C01C10.2, C02G6.3, C03B1.6, C05C9.1, C05D12.1, C05D9.4, C05G5.5, C06E7.4, C06G4.6, C07A9.12, C07E3.10, C07H4.1, C09F5.1, C09G9.3, C09G9.5, C10F3.7, C14B9.3, C15C6.1, C16B8.2, C17G1.5, C23H3.9,
C26B9.3, C29E4.15, C30G12.4, C32B5.18, C32B5.6, C32B5.7, C32E12.1, C34B2.11, C34B2.9, C34C6.3, C34D1.4, C34D4.10, C35A11.2, C37C3.17, C39E9.8, C43F9.11, C46E10.8, C49H3.16, C52G5.2, C54D10.10, cdc-25.4, cdh-8, ced-13, ceh-27, cfh-1,
che-14, chs-2, cht-2, cht-6, clc-5, clc-6, clc-8, clec-139, clec-266, clp-1, clp-10, cnc-10, col-105, col-109, col-111, col-113, col-14, col-146, col-154, col-173, col-174, col-177, col-186, col-187, col-34,
col-48, col-53, col-68, col-69, col-75, col-89, col-97, cpg-19, cpg-20, cpg-23, cpn-1, ctg-1, cuti-1, cutl-10, cutl-16, cutl-17, cutl-22, cutl-24, cutl-25, cutl-27, cutl-3, cutl-5, cutl-8, cutl-9, cwp-5,
cyn-17, cyp-33A1, D1046.4, D2024.4, D2030.12, D2092.8, D2096.6, daf-6, dbd-10, dbd-14, dbd-15, dbd-16, dbd-7, dbl-1, dep-1, dex-1, djr-1.2, dpf-1, dpf-6, dpy-19, dpy-31, dre-1, dyf-4, E01G6.1, egl-13,
egl-36, elf-1, ets-4, exc-14, F01D5.6, F01G10.10, F01G10.9, F09A5.3, F13D11.4, F14B4.1, F14F9.5, F14H12.3, F15A8.1, F16C3.1, F18E9.4, F19C7.2, F20G2.3, F21A3.3, F23B12.1, F25B3.2, F25H5.7, F27D9.13, F28E10.5, F28F9.3, F30F8.9,
F30H5.3, F32A5.4, F32A5.8, F32B4.8, F32D8.7, F33A8.7, F33D4.6, F33G12.6, F35A5.5, F35D2.6, F36A2.10, F38B6.4, F39D8.3, F40E10.5, F40G12.6, F41F3.3, F42A8.1, F44A2.3, F44F4.3, F45E4.5, F46C3.6, F46F5.16, F47D12.6, F49E10.4, F49E11.2,
F52A8.3, F53C11.4, F54E4.4, F55D12.1, F55D12.2, F56B3.2, F56C11.5, F56D5.2, F56H9.6, F57F5.3, F58E6.11, F58E6.13, F58G1.7, F59B10.5, F59E11.2, F59E11.7, F59F5.7, fbxa-4, fbxb-101, fipr-2, fkb-3, fkb-7, fmo-4, fpn-1.1, frpr-16,
glam-2, glam-4, glb-1, gly-11, gly-3, gly-6, gly-8, gmap-2, gmeb-2, gpa-8, gpa-9, gpx-5, grd-15, grd-16, grl-1, grl-12, grl-14, grl-16, grl-2, gtnt-51, gtr-1, H01G02.1, H09G03.1, H12D21.10, H12I13.6,
hhat-1, hhat-2, hpo-30, hpo-36, hsp-43, idpa-2, idpc-1, idpc-3, idpc-5, idpc-6, idpp-10, idpp-5, idpp-7, idpp-8, ifc-2, ins-11, inx-12, inx-13, itm-2, K01A2.5, K01A6.4, K01A6.6, K01A6.7, K01C8.2, K03A11.6,
K03H9.3, K04A8.20, K04G2.9, K06A1.2, K08D12.8, K08E5.5, K09H11.4, K10B4.3, K10C2.2, lact-2, lagr-1, lat-2, lec-1, lgc-27, lgc-33, lgx-1, lin-24, lin-26, lips-10, lips-7, lips-9, lntl-1, lon-8, lpr-1, lpr-3,
lpr-4, lpr-5, lpr-6, lron-1, M03F4.6, M153.3, M153.5, M60.6, M88.4, mab-31, mab-7, magu-4, mam-1, mam-4, mam-5, mam-6, mam-7, marg-1, mboa-1, mdt-15, mif-4, mig-39, mlt-9, mstr-2, mua-3,
nas-13, nas-32, nas-38, nas-6, nas-7, ncx-3, ndg-4, nep-1, nex-1, nex-2, nhr-116, nhr-117, nhr-141, nhr-201, nhr-23, nhr-25, nhr-263, nhr-56, nhr-60, nhr-62, nlp-48, nlp-51, npax-2, npr-21, npr-41,
nrfl-1, nspg-4, nssp-15, oac-40, oac-46, oac-56, otpl-1, paqr-3, pdi-2, peb-1, perm-5, phg-1, phlp-2, pie-1, plpr-1, plst-1, pph-1, ppw-1, pqn-10, pqn-26, pqn-35, pqn-67, prdm-14, ptr-10, ptr-11,
ptr-15, ptr-20, ptr-22, pugs-2, pugs-4, pugs-5, pugs-7, qua-1, R02E4.3, R03C1.1, R03H10.2, R05A10.2, R05A10.4, R05D3.9, R07B1.5, R07B1.6, R07E5.4, R08A2.5, R09A8.5, R09D1.13, R102.11, R10H1.1, R12A1.3, R12C12.5, R12E2.7,
rhgf-2, rom-2, rsp-3, slt-1, smex-2, sox-2, spe-6, spi-1, spig-13, spig-17, spig-9, spp-13, spp-22, srbc-1, srg-5, srh-203, sri-6, srlf-1, srlf-15, srlf-27, srlf-3, srp-6, srsx-18, srxa-8, sssh-1,
str-135, str-173, str-18, strm-1, sulp-7, sup-1, swip-10, sym-2, syx-2, T01C8.2, T04C12.8, T04G9.4, T06D8.10, T06E4.5, T08B1.4, T08G2.2, T10B5.10, T10C6.10, T10C6.7, T10G3.8, T10H10.2, T12E12.6, T13C2.2, T14B4.5, T16G1.2,
T20F5.4, T21E12.5, T23B3.2, T23G5.3, T24C12.4, T24F1.7, T25E4.1, T25G12.11, T26C5.4, T27A8.2, T27E4.5, tag-250, tag-290, tftc-3, tiam-1, tpst-1, tre-5, ttc-39B, ttll-15, ttr-27, ttr-33, ttr-43, txt-18, uig-1, vab-9,
valv-1, vem-1, VZK822L.2, W01C9.1, W02F12.8, W06A11.1, W08E12.2, W09G12.10, wrt-6, Y105E8A.13, Y12A6A.1, Y18H1A.9, Y22D7AL.6, Y22D7AL.9, Y32G9B.1, Y37D8A.3, Y37E11B.2, Y38A10A.2, Y38H6C.16, Y39B6A.30, Y43D4A.5, Y43F8B.14, Y47D9A.1, Y49A3A.4, Y50E8A.1,
Y53F4B.27, Y54F10AM.6, Y57A10A.24, Y58A7A.2, Y65B4BL.6, Y69A2AR.22, Y71G12B.25, Y75B7AR.1, ZC412.10, ZC434.9, ZC449.2, ZC449.4, ZC449.5, ZC504.1, zig-3, zig-4, zip-10, zipt-13, ZK1128.7, ZK185.4, ZK353.2, ZK470.6, ZK662.2, ZK688.1, ztf-30
